GO term: response to nutrient
Species: Canis lupus familiaris
Database: Gene Ontology annotations
Description: Any process that results in a change in state or activity of a cell or an organism (in terms of movement, secretion, enzyme production, gene expression, etc.) as a result of a nutrient stimulus.
Identifier: GO:0007584
Synonyms: response to nutrients
Parent terms: is a response to nutrient levels; is a response to chemical
Child terms with annotated genes: cellular response to nutrient (22); response to vitamin (17)
Aspect: biological process
Evidence codes: IEA electronic annotation

Genes annotated directly (1):
- A0A8I3RWV7: involved in, IEA

Further genes annotated to more specific terms (28):
- A0A8I3MHS7
- A0A8I3N5K8
- ALPL (alkaline phosphatase, biomineralization associated)
- BGLAP (bone gamma-carboxyglutamate protein)
- CDKN2B (cyclin dependent kinase inhibitor 2B)
- CDKN2D (cyclin dependent kinase inhibitor 2D)
- CDON (cell adhesion associated, oncogene regulated)
- CYP27B1 (cytochrome P450 family 27 subfamily B member 1)
- FES (FES proto-oncogene, tyrosine kinase)
- GAS6 (growth arrest specific 6)
- HLCS (holocarboxylase synthetase)
- KYNU (kynureninase)
- LOC476816 (folate receptor beta)
- LOC609612 (folate receptor alpha)
- MAT2A (methionine adenosyltransferase 2A)
- MLXIPL (MLX interacting protein like)
- MTOR (mechanistic target of rapamycin kinase)
- NCOA1 (nuclear receptor coactivator 1)
- NFKBIZ (NFKB inhibitor zeta)
- OGT (O-linked N-acetylglucosamine (GlcNAc) transferase)
- PDK2 (pyruvate dehydrogenase kinase 2)
- PLD1 (phospholipase D1)
- POSTN (periostin)
- PRMT1 (protein arginine methyltransferase 1)
- RPS6KB1 (ribosomal protein S6 kinase B1)
- SAMTOR (S-adenosylmethionine sensor upstream of mTORC1)
- SFRP1 (secreted frizzled related protein 1)
- VDR (vitamin D receptor)
